Organism: Caenorhabditis elegans
Source: WormEnrichr library Coexpression Predicted GO Biological Process 2018
Set type: genes predicted for the term from their co-expression with genes already linked to it

Genes (159):
act-2, ama-1, ani-1, apc-1, apc-17, apr-1, aspm-1, athp-2, atm-1, bmk-1, cdk-2, cdt-2, cid-1, cku-70, cmtr-1, cpb-3, cpsf-1, crml-1, ctf-4, cye-1, cyk-4, czw-1, ddx-15, ddx-17, depd-5,
dna-2, dpy-28, drp-1, drsh-1, dsh-2, ect-2, efl-1, eftu-2, egl-45, emb-5, ergo-1, F25G6.9, fcd-2, gex-3, gip-1, gld-3, glp-1, gon-4, hat-1, hcf-1, hcp-1, hcp-2, hcp-4, hcp-6, him-1,
him-17, hira-1, hrde-1, hsr-9, htp-3, icp-1, ifet-1, imb-2, imb-3, ints-1, ints-2, isw-1, K12D12.5, klp-19, lex-1, lin-13, lin-35, lin-5, mat-1, math-33, mcm-10, mcm-4, mcm-7, meg-4, mel-28,
mes-4, met-2, mre-11, mrp-7, msh-2, msh-6, mtr-4, mus-101, mut-7, nasp-2, nfi-1, nmy-2, nop-1, npp-10, npp-11, npp-14, npp-15, npp-21, npp-3, npp-5, npp-6, npp-8, npp-9, ntl-2.2, orc-1,
pam-1, par-4, parg-1, pash-1, phf-10, pig-1, plk-1, pold-1, pole-1, prp-19, prp-8, psme-4, rae-1, ran-2, rcor-1, rga-3, rgr-1, rict-1, rnr-1, rod-1, rpn-2, rrf-3, scc-1, scc-2, scc-3,
sep-1, sftb-1, sin-3, sinh-1, smc-4, smgl-2, spd-2, spd-5, spt-16, spt-5, sun-1, syf-3, T16G12.6, tbc-2, tbcd-1, tftc-3, tim-1, tlk-1, top-2, tpp-2, uba-2, ubq-1, ubr-5, ufd-3, ulp-2,
usp28, wee-1.3, wrn-1, xpd-1, xpo-7, zen-4, zwl-1, zyg-12, zyg-9

Gene set: RNA export from nucleus (GO:0006405)
